Organism: Homo sapiens
Source: Enrichr
Each entry lists genes associated with a disease.

## Subacute Bacterial Endocarditis
Genes: ERG, SCN1A, EGFR, AGXT, ASCL1, JAK2

## Subarachnoid Hemorrhage, Aneurysmal
Genes: EDN1, EDNRB, CASP3, ADORA1, NOS2

## Subarachnoid Hemorrhage, Intracranial
Genes: EDN1, EDNRB, CASP3, ADORA1, NOS2

## Subarachnoid Hemorrhage, Spontaneous
Genes: EDN1, EDNRB, CASP3, ADORA1, NOS2

## Subcoronal hypospadias
Genes: MAMLD1, TBX22, FGF10, FGFR3, FGFR2

## Subcortical Band Heterotopia
Genes: MNT, PAFAH1B1, DCX, RMDN3, RMDN2, EML1, RMDN1, SYBU

## Subcortical Vascular Dementia
Genes: NOTCH3, SDHAF1, NEFL, APOE, REN

## Subcortical cerebral atrophy
Genes: ACTB, TCTN3, ACTG1, FGFR1, SHPK, KRAS

## Subcutaneous panniculitis-like T-cell lymphoma
Genes: TIA1, TSPYL2, NCAM1, RHOJ, TNFRSF8, PRF1

## Subependymal cysts
Genes: TXN2, PDHX, PEX1, GLUL, D2HGDH

## Subglottic stenosis
Genes: GRIP1, FRAS1, SNIP1, MAP3K7, FREM2, TBX3

## Subluxation of hip joint
Genes: DDR2, IFIH1, EIF2AK3, B3GALT6, DHCR7

## Subsarcolemmal accumulations of abnormally shaped mitochondria
Genes: TYMP, SLC25A4, TWNK, ISCU, POLG

## Subungual hyperkeratosis
Genes: MBTPS2, KRT17, TRPV3, CARD14, SLURP1

## Subwakefullness Syndrome
Genes: CHRNB2, IL1B, POMC, CHRNA4, HTR7, BHLHE41, SLC6A3

## Sunburn
Genes: MC1R, ERCC2, XRCC1, TYR, TP53

## Superficial thrombophlebitis
Genes: PROC, PC, PROS1, PRH2, PRH1

## Supranuclear gaze palsy
Genes: MAPT, ATP13A2, SYNJ1, PRNP, VAMP1, SPG7, PLA2G6, ADD3

## Supratentorial Neoplasms
Genes: IDH1, PDGFRA, CDKN2A, CDKN2B, VIM, GFAP, PMS2

## Surfactant protein D measurement
Genes: SCGB1A1, SFTPD, RNF150, ANXA11, ATP2C2, PSORS1C1, TMEM254

## Symphysis Pubis Dysfunction
Genes: HOXD@, LRRK2, EVX2, FBLN1, HOXD13, PLA2G6, DSC1, HOXA13

## Symptomatic Generalized Epilepsy
Genes: GABRB3, CACNB4, JRK, CHRNA7, SCN1A

## Symptomatic Infantile Spasms
Genes: POMC, STXBP1, HSD17B4, CRH, TSC2, TSC1, UPB1

## Symptomatic Myoclonic Epilepsy
Genes: POMC, STXBP1, SCN9A, RAPGEF2, PMP22, SCN1A, TNRC6A, SAMD12

## Symptoms of stress
Genes: ACE, SRD5A2, ADCYAP1R1, NR3C1, SLC6A4

## Synovial osteochondromatosis
Genes: TGFB3, PTCH1, DERL1, GLI1, VEGFA, GLI3

## Synovial sarcoma non-metastatic
Genes: SS18, CDKN1B, SYT1, CIB1, SSX1, SSX2

## T-cell/histiocyte rich large B-cell lymphoma
Genes: MT2A, MUC1, PTPRC, TNFRSF8, ETFA, REL, FUT4

## T-lymphocyte immunodeficiency
Genes: SMARCAL1, LBR, SFTPA1, CD3E, SIPA1, RAG1, RMRP

## TARP syndrome
Genes: MAK16, PTBP1, RBM10, PNO1, RBMS3, SRRM2

## THROMBOCYTOPENIA 2 (disorder)
Genes: TPO, ANKRD26, ITGB3, MYH9, RUNX1, SLC3A2, FLI1, MASTL

## THYROID HORMONE PLASMA MEMBRANE TRANSPORT DEFECT
Genes: SOX18, NPRL2, TMCO1, VPS45, ALG12, HTL

## THYROID HORMONE RESISTANCE, GENERALIZED, AUTOSOMAL DOMINANT
Genes: F2R, THRB, THRA, TERC, TXNRD2

## TIBIAL MUSCULAR DYSTROPHY, TARDIVE
Genes: CXCL8, CMYA5, CAPN3, CCL2, TTN, TTN-AS1, ITGAL, MYH7

## TOE SYNDACTYLY, TELECANTHUS, AND ANOGENITAL AND RENAL MALFORMATIONS
Genes: STAR, CDK10, CCNL2, CCNQ, ETS2

## TUMORAL CALCINOSIS, HYPERPHOSPHATEMIC, FAMILIAL
Genes: GLUD1, KL, MTG1, CHSY3, GALNT3, FGF23

## Talipes Calcaneovalgus
Genes: ATRX, VPS33B, CHRNG, PMP22, PLA2G6, VIPAS39, DHCR7, HOXD10

## Talipes Equinovalgus
Genes: ESCO2, B3GAT3, FLNB, GDF5, CHST3

## Taste, Metallic
Genes: FAS, TAS1R3, TRPV1, OXT, TRPM5

## Temperature instability
Genes: SLC25A19, DDC, SPR, VPS11, ALG11


Collection: DisGeNET
